Organism: Mus musculus
Source: Enrichr library MGI Mammalian Phenotype Level 4 2024
Set type: genes associated with a phenotype
Resource: http://www.informatics.jax.org/

Genes (12):
Casq2 Prkar1a Tuba8 Ap4e1 Hdac1 Ppp2r2b Idua Drc7 Adra1a Calca Nhlh1 Cyp19a1

Set: Decreased Heart Rate Variability MP:0003929
